Signature: Leukemia_Neben05_22genes
Species: Homo sapiens
Database: GeneSigDB
Description: Table 2. Differentially expressed genes in AML samples with FLT3-LM (n=36)  FLT3-LM (n=20)  and NRAS-PM (n=13) as a sole aberration in comparison to 27 wt specimens Only genes with q-values of less than 5% and differences in expression levels of <0.5 or >2 are listed  respectively
Tissue: Leukemia
Study organism: Human
Platform: Custom cDNA Array
Source paper: PMID 15674343, Table21

Genes (20):
CCT8, CDC14A, CDK20, CDK9, CYP2J2, FOXA1, HOXB5, HSPA5, KIF23, LDHB, LFNG, MAX, MBD1, PKMYT1, RAC2, RPL28, RPS3, SERPINH1, SMG1, WEE1
